Disease: Coffin-Siris syndrome 2
Species: Caenorhabditis elegans
Database: Alliance of Genome Resources disease annotations
Description: A Coffin-Siris syndrome that has material basis in an autosomal dominant mutation of the ARID1A gene on chromosome 1p36.11.
Identifier: DOID:0070044
Synonyms: ARID1A-RELATED BAFOPATHY; ARID1A-RELATED CONDITION; autosomal dominant mental retardation 14; CSS2; INTELLECTUAL DISABILITY, AUTOSOMAL DOMINANT 14; MRD14
Parent terms: is a Coffin-Siris syndrome
Evidence codes: IEA electronic annotation

Associated genes (1):
- let-526 (ARID domain-containing protein): implicated via orthology, IEA based on ARID1A (Hsa), osa (Dme)
